Organism: Canis lupus familiaris
Source: Gene Ontology annotations
Aspect: cellular component
Evidence codes: IEA electronic annotation

Genes annotated directly (1):
- TNN: part of, IEA

GO term: tenascin complex
A homotrimeric or homohexameric extracellular matrix complex involved in cell adhesion and cell migration. In mammals, four complexes exist: Tenascin-C, Tenascin-N (also known as Tenascin-W), Tenascin-X and Tenascin-R.
Identifier: GO:0090733
Parent terms: is a protein complex involved in cell-matrix adhesion; is a extracellular protein-containing complex; part of non-collagenous component of interstitial matrix
